Organism: Caenorhabditis elegans
Source: WormEnrichr library Coexpression Predicted GO Biological Process 2018
Set type: genes predicted for the term from their co-expression with genes already linked to it

Genes (200):
jnk-1, vhp-1, gar-1, cho-1, tyra-3, pdfr-1, unc-16, sad-1, gpa-7, Y42A5A.1, gar-3, hlh-11, ckk-1, tom-1, dop-1, sta-1, mgl-3, unc-14, mec-4, dgk-1, trk-1, cha-1, snt-4, lad-2, egl-2,
avr-14, K11H12.9, zfh-2, olrn-1, ncx-4, abts-3, nca-2, saeg-1, B0198.3, unc-9, ptl-1, unc-73, rga-6, che-12, lin-2, rbf-1, K09E9.4, unc-26, gcy-7, dyc-1, unc-2, zfp-1, gbb-1, atgp-1, unc-7,
gcy-15, fbxl-1, daf-5, twk-7, cccp-1, npr-3, ncr-1, pde-4, tpa-1, unc-17, unc-49, kcnl-2, grk-2, unc-25, gbb-2, unc-104, mnk-1, trp-1, scd-2, frm-1, lin-59, jph-1, tag-180, ser-3, tbc-16,
unc-43, egl-10, cca-1, dyn-1, amt-3, ceh-18, let-756, unc-77, daf-19, egl-19, madd-4, trp-2, tax-6, cpna-4, aat-5, syd-1, daf-4, tmc-1, dop-2, pde-6, gpcp-1, nlp-14, unc-41, mef-2, gar-2,
dkf-2, F10E7.9, marc-5, kcc-2, M03C11.1, sbt-1, unc-36, gap-1, unc-10, unc-80, flp-1, daf-7, mca-3, clp-4, eat-4, sol-1, ser-4, hif-1, klu-1, unc-31, kin-2, exc-7, sulp-1, F54C9.7, npr-28,
pde-1, mec-1, glr-5, cab-1, rab-3, lgc-56, slo-1, acy-2, kin-1, ccb-1, aex-3, mgl-2, cmk-1, ipla-2, F21D12.3, lin-14, gpa-3, cdka-1, ckr-2, ubc-17, unc-13, frm-3, mapk-15, slo-2, cpna-5,
plc-1, ace-2, nac-3, sem-4, lgc-50, snt-1, pac-1, dlk-1, lgc-39, ptp-3, camt-1, rpm-1, unc-51, egl-21, dop-3, gcy-22, hlh-30, mdl-1, gnrr-4, pde-3, hda-4, unc-103, acr-5, ida-1, klu-2,
clip-1, qui-1, unc-53, kin-29, acy-1, pkc-1, dop-5, svh-5, unc-79, rimb-1, sma-9, nhr-6, rbc-1, tbc-8, flp-18, daf-37, unc-18, nlg-1, bug-1, glc-3, egl-8, cal-4, exc-5, ubc-8, lgc-46

Gene set: insulin receptor signaling pathway (GO:0008286)
